VOPP1 (Homo sapiens): relations recorded in curated interaction databases

VOPP1 interacts with C8orf33 (IntAct) [PMID 16169070]; CRIP1 (IntAct) [PMID 16169070]; EPHA2 (BioGRID) [PMID 33961781]; GBF1 (BioGRID) [PMID 33961781]; GLYAT (IntAct) [PMID 16169070]; HGH1 (IntAct) [PMID 16169070]; HMOX2 (IntAct) [PMID 16169070]; LAMTOR5 (IntAct) [PMID 16169070]; LRRC15 (BioGRID) [PMID 33961781]; MAP7D1 (IntAct) [PMID 16169070]; MLST8 (BioGRID) [PMID 33961781]; MTF2 (IntAct) [PMID 16169070]; NEDD4 (BioGRID) [PMID 33961781]; OFD1 (IntAct) [PMID 16169070]; PBK (IntAct) [PMID 16169070]; PFDN1 (IntAct) [PMID 16169070]; SMPD3 (IntAct) [PMID 16169070]; SNAPIN (IntAct) [PMID 16169070]; STMN2 (IntAct) [PMID 16169070]; TAC3 (IntAct) [PMID 16169070]; TFG (IntAct) [PMID 16169070]; TMEM259 (BioGRID) [PMID 33961781]; TOP3B (BioGRID) [PMID 35748872]; WWOX (IntAct/BioGRID) [PMID 30285739, 30619736, 33961781]; ZER1 (BioGRID) [PMID 33961781].